Organism: Canis lupus familiaris
Source: Gene Ontology annotations
Aspect: biological process
Evidence codes: IEA electronic annotation

Genes annotated directly (1):
- SELENON (selenoprotein N): involved in, IEA

GO term: positive regulation of response to oxidative stress
Any process that activates or increases the frequency, rate or extent of response to oxidative stress.
Identifier: GO:1902884
Synonyms: up regulation of response to oxidative stress; up-regulation of response to oxidative stress; upregulation of response to oxidative stress
Parent terms: is a positive regulation of response to stimulus; is a regulation of response to oxidative stress
Regulates: positively regulates response to oxidative stress
